Gene set: adult stem cell
Species: Homo sapiens
Database: Harmonizome dataset TISSUES Curated Tissue Protein Expression Evidence Scores
Description: Adult stem cells are undifferentiated cells that reproduce daily to provide certain specialized cells. Until recently it was thought that each of these cells could produce just one particular type of cell. This is called differentiation. However in the past few years, evidence has been gathered of stem cells that can transform into several different forms. (BRENDA Tissue and Enzyme Source Ontology, BTO_0002666)
Set type: tissue
Association: protein-tissue associations by integrating evidence from manual literature curation
Measurement: association by literature curation

Genes (703):
ABCA10, ABCA6, ABCA7, ABCA9, ABCF1, ABHD16A, ABI1, ABLIM1, ABLIM3, ACBD3, ACHE, ACLY, ACP5, ACSS2, ACTB, ACTG1, ACTN1, ADAM10, ADAM17, ADCY6, ADD1, ADD2, ADD3, ADPRM, ADRA2A,
AGFG1, AHSG, ALAD, ALB, ALDH1A1, ALDOA, ALG13, AMPD2, ANK1, ANKIB1, ANKRD12, ANKS1A, ANXA3, AP1M1, AP3B1, AP3D1, APOA1, APOBEC3C, APOBEC3G, APP, APRT, ARG1, ARG2, ARHGAP1, ARHGAP35,
ARHGAP6, ARHGEF12, ARHGEF2, ARIH1, ARL6IP5, ARPC1A, ARPC2, ARPC3, ARPC5, ASAH1, ASAP1, ASAP2, ATL1, ATP10D, ATP2A3, ATP2B1, ATP2B4, ATP5PO, ATP6V0D1, ATP6V1C1, ATP6V1E1, ATP8A1, AUP1, BAG6, BANP,
BBS1, BCKDHA, BCR, BLVRB, BMI1, BNIP2, BOLA2, BOLA2B, BTK, C1QA, C1QC, C3, C9, CALU, CAMK1, CANX, CAP1, CAPN2, CAPZA2, CAPZB, CARD9, CARHSP1, CASS4, CAT, CAVIN2,
CCDC6, CCL17, CCL22, CCL23, CCL24, CCNY, CCR1, CCR3, CCR5, CCRL2, CCT2, CCT4, CCT6A, CD109, CD14, CD151, CD226, CD27, CD2AP, CD300E, CD300LD, CD36, CD44, CD47, CD58,
CD63, CD68, CD9, CDC42EP1, CDKN2D, CDS2, CEACAM1, CERS2, CES1, CFL1, CGN, CHIT1, CHMP2A, CISD1, CLASP1, CLEC10A, CLEC17A, CLEC4D, CLIC4, CLIP1, CLIP2, CLPTM1, CLTC, CLU, CMPK1,
CMTM6, CNN2, COASY, COG3, COG5, COPB2, COPS3, COTL1, COXFA4L3, CPA6, CSNK1D, CSNK1E, CSNK2A1, CTIF, CTPS1, CTSA, CTSD, CTSE, CTSG, CTSK, CTSS, CTTN, CXCL1, CXCL11, CXCL3,
CXCL5, CXCL9, CXCR4, CYB5A, CYB5R1, CYB5R3, CYSLTR1, DAD1, DAZAP2, DBI, DBN1, DBNL, DCSTAMP, DCTN2, DCXR, DDT, DDTL, DDX18, DIAPH1, DMTN, DNAJC5, DNM1, DNM1L, DOCK10, DOK1,
DOK3, DSTN, DTD1, DUSP22, DUSP7, DYNLRB1, EBAG9, ECE1, ECH1, EEF1G, EHD1, EHD3, EIF2B5, EIF2S3, EIF3D, EIF4EBP1, EIF4ENIF1, EIF4G1, EIF4G2, EIF4G3, EIF4H, EIF5B, EMD, EMILIN1, EMILIN2,
EMILIN3, ENDOD1, EPB41, EPB42, EPS15, ERBIN, ERO1B, ERP44, ESYT1, ETF1, EXOC1, F11R, F5, FAAH, FARSA, FBP1, FBXL20, FCAR, FCER1G, FERMT3, FGA, FGB, FGD3, FGG, FHL1,
FHOD1, FKBP1A, FLII, FLNA, FLNC, FPR2, FRMD4B, FUOM, FYB1, FYN, G6PD, GAPDH, GAS2L1, GATA1, GATB, GBF1, GFUS, GIT1, GLB1, GLDC, GLO1, GMIP, GNG5, GP1BA, GP1BB,
GP5, GP6, GP9, GPD1, GPD2, GPR171, GRAP2, GRK2, GSN, GSR, GSTP1, HADHB, HBA1, HBA2, HBEGF, HCAR2, HDGF, HHEX, HINT1, HLA-A, HPGDS, HPS4, HPSE, HSP90AA1, HSP90AB1,
HSP90B1, HSPB1, HSPD1, HSPE1, HTR2A, HTT, HUWE1, HYOU1, IFI35, IFNAR2, IFT81, IL1B, IL36B, IL6ST, IPO7, IQGAP2, IRF8, IRS2, ISL1, ITGA2, ITGA6, ITGB3, ITPKB, IVD, JOSD2,
JPT1, KALRN, KIF13B, KRT1, KRT12, KSR1, LANCL1, LASP1, LAT, LCP2, LGALS1, LILRA3, LILRA6, LILRB2, LILRB4, LIMA1, LIMS1, LITAF, LMAN1, LPIN2, LRMDA, LSM14A, LSM3, LTBP1, LTC4S,
LY6E, LY6G6D, LY6G6F, LY86, LYN, LYPLAL1, M1AP, MAGED2, MAGOHB, MANF, MAP1B, MAP2K2, MAP3K11, MAP3K2, MAP3K5, MAP3K7, MAP4, MAP4K3, MAP4K4, MAPK1, MAPK13, MAPK14, MAPRE2, MARK2, MARK3,
MATK, MAVS, ME2, MED15, MICALL2, MIF, MINK1, MLC1, MMP12, MMRN1, MOB1A, MPIG6B, MPP1, MRPS21, MRPS35, MSN, MT1E, MT1H, MTDH, MTHFD1, MTSS1, MYCBP, MYH9, MYLK, MYO18A,
MYO18B, MYO9B, NAGK, NAPA, NCAPG, NCK1, NCK2, NCKIPSD, NDUFA11, NEK2, NEU1, NFKBIA, NFKBIL1, NFKBIZ, NGRN, NHERF1, NIF3L1, NOS3, NPHS1, NPLOC4, NRBP1, NSFL1C, OAS3, OASL, OSBP,
OSBPL3, OSCAR, OSTF1, P2RX1, P2RY1, P4HB, PAK2, PARG, PCDHA2, PCDHB16, PCMT1, PDAP1, PDCD10, PDCD5, PDE3A, PDE4A, PDE4D, PDHA1, PDIA3, PDLIM1, PDLIM5, PDLIM7, PEAR1, PELO, PFKL,
PGK1, PGM2, PGRMC1, PIK3C2B, PKM, PLA2G4A, PLA2G4C, PLGRKT, PLOD2, PLSCR1, PNP, POGLUT1, PPA2, PPBP, PPCDC, PPIA, PPID, PPME1, PPP1CA, PPP1CB, PPP1R12A, PPP1R14A, PPP1R2, PRCC, PRDX2,
PRDX6, PRG4, PRKAA1, PRKAB1, PRKAR1A, PRKAR2A, PRKCA, PRKCB, PRKCD, PRKCSH, PRMT5, PRR4, PRRC2A, PSEN1, PSENEN, PSMC2, PSMD11, PSMD12, PSMD5, PSMG2, PTDSS2, PTGES3, PTGS1, PTK2B, PTPN12,
PTPN7, PUDP, PYGB, RAB11A, RAB11B, RAB14, RAB1A, RAB27B, RAB31, RAB32, RAB37, RAB3GAP2, RAB4B, RAB6A, RABEP1, RALA, RALBP1, RAN, RANGRF, RAP1A, RAP1B, RAP2B, RAPGEF2, RARS1, RASA3,
RBM8A, RC3H2, RCHY1, REPS1, RETREG2, RGS18, RHCE, RHOA, RPL26, RPN2, RPS14, RSL24D1, RSU1, RTN1, RUNX1, RUNX1T1, RUVBL1, RUVBL2, S100A4, S100A6, SAMHD1, SBDS, SCAMP2, SCARF1, SCFD1,
SCO2, SCRN1, SEBOX, SEC13, SEC22B, SELP, SEMA4D, SEPTIN11, SEPTIN2, SEPTIN5, SEPTIN6, SERPINA1, SERPINB1, SERPINB2, SERPINC1, SH3GL1, SHANK3, SHC2, SIGLEC1, SIGLEC14, SIRPA, SKIC2, SKP1, SLA, SLAMF7,
SLC18A2, SLC39A7, SLC66A1, SLC6A4, SLC9A1, SMS, SNAP23, SNORA29, SNTB1, SNX17, SNX3, SOAT1, SORD, SORT1, SPN, SPTB, SPTBN1, SRC, SRGAP3, SRP19, SRP68, STARD3NL, STIM1, STK10, STK39,
STOM, STX7, STXBP5, SUGT1, SULT1A3, SULT1A4, SUSD1, SVIL, SYAP1, SYK, SYNRG, SYTL4, TAGLN2, TAOK1, TBC1D5, TBXA2R, TBXAS1, TC2N, TCIRG1, TFE3, TGFB1, THBS1, THEM6, TIMP1, TJAP1,
TJP2, TKT, TLN1, TLR5, TM4SF19, TM9SF4, TMBIM1, TMEM109, TMEM176B, TMEM245, TMEM258, TMEM40, TMSB15A, TMX1, TNFSF13B, TNIK, TNIP3, TNS1, TOMM70, TOR2A, TPM3, TPM4, TREM1, TREML1, TRIP10,
TRMT11, TRPC6, TSC1, TSC22D4, TST, TTR, TUBA4A, TUBB1, TUFM, TXN, TXNL1, TYROBP, UBA7, UBASH3B, UBE2G1, UBE2K, UBE2V2, UBE4A, USE1, USP24, UTY, VAMP3, VAPB, VASP, VCL,
VCP, VDAC1, VDAC2, VMO1, VPS29, VPS45, VPS4B, VSTM1, VWF, WAS, WDR1, YARS1, YWHAB, YWHAE, YWHAG, YWHAH, YWHAQ, YWHAZ, ZC3HAV1, ZDHHC8, ZFPM1, ZNF17, ZNF185, ZNF470, ZNF688,
ZNF785, ZW10, ZYX
